GO term: FAD transmembrane transport
Species: Saccharomyces cerevisiae S288C
Database: Gene Ontology annotations
Description: The process in which flavin-adenine dinucleotide (FAD) is transported across a membrane. FAD forms the coenzyme of the prosthetic group of various flavoprotein oxidoreductase enzymes, in which it functions as an electron acceptor by being reversibly converted to its reduced form.
Identifier: GO:0035350
Synonyms: FAD membrane transport
Parent terms: is a FAD transport; is a nucleotide transmembrane transport
Aspect: biological process
Evidence codes: IEA electronic annotation

Genes annotated directly: involved in, IEA (5):
FLC1 FLC2 FLC3 FLX1 YOR365C
